Curated Gene Ontology annotations of one organism
Evidence codes: IDA direct assay

venom-mediated disruption of extracellular matrix in another organism (biological process, GO:0044523)
- E5RWZ0 (Hyaluronidase sv-hya): involved in, IDA PMID:21820461

extracellular region (cellular component, GO:0005576)
- E5RWZ0: located in, IDA PMID:21820461

hyalurononglucosaminidase activity (molecular function, GO:0004415)
- E5RWZ0: enables, IDA (has input hyaluronate) PMID:21820461

Organism: Synanceia verrucosa
